# sensitive to spermidine

Organism: Schizosaccharomyces pombe
Source: PomBase single-locus phenotype annotations

A phenotype observed in the vegetative growth phase of the life cycle in which cells show increased sensitivity to spermidine. Cells stop growing (and may die) at a concentration of spermidine that allows wild type cells to grow.

Genes whose perturbation gives this phenotype (1):
- hal4 (serine/threonine protein kinase Hal4): hal4-1 (amino_acid_mutation, Not assayed or wild type, cell growth assay) PMID:16164595; hal4delta (deletion, cell growth assay) PMID:16164595

Identifier: FYPO:0006226
Synonyms: hypersensitive to spermidine; sensitive to spermidine during vegetative growth
Parent terms: is a increased sensitivity to chemical during vegetative growth
